Organism: Drosophila melanogaster
Source: Alliance of Genome Resources disease annotations
Evidence codes: IEA electronic annotation

Associated genes (1):
- CG16790 (uncharacterized protein): implicated via orthology, IEA based on USB1 (Hsa), usb1 (Dre)

Disease: poikiloderma with neutropenia
A skin disease characterized by poikiloderma, hyperkeratotic nails, generalized hyperkeratosis on palms and soles, neutropenia, short stature, and recurrent pulmonary infections and has material basis in mutation in the C16ORF57 gene on chromosome 16q13.
Identifier: DOID:0060551
Synonyms: Navajo immune deficient poikiloderma; Navajo poikiloderma; PN; poikiloderma with neutropenia, Clericuzio-type; USB1-related condition
Parent terms: is a autosomal recessive disease; is a neutropenia; is a Skin Abnormalities; is a Genetic Skin Diseases
